Organism: Caenorhabditis elegans
Source: Gene Ontology annotations
Aspect: biological process
Evidence codes: IBA biological aspect of ancestor; IEA electronic annotation; IMP mutant phenotype; NAS non-traceable author statement

Genes annotated directly (6):
- cox-4 (Cytochrome c oxidase subunit 4): involved in, IMP PMID:19074434; IEA; IBA
- cox-5A (Cytochrome c oxidase subunit 5A, mitochondrial): involved in, IMP PMID:19074434; IEA; IBA
- cox-5B (COX5B-domain-containing protein): involved in, IEA; IBA
- cox-7C (Cytochrome c oxidase polypeptide VIIc): involved in, IEA; IBA
- ctc-1: involved in, NAS PMID:1551572
- ctc-2: involved in, NAS PMID:1551572

Genes annotated directly: involved in, IBA (4):
ctc-3, cyc-2.2, cox-6A, cyc-2.1

GO term: mitochondrial electron transport, cytochrome c to oxygen
The transfer of electrons from cytochrome c to oxygen that occurs during oxidative phosphorylation, mediated by the multisubunit enzyme known as complex IV.
Identifier: GO:0006123
Parent terms: is a aerobic electron transport chain; part of mitochondrial ATP synthesis coupled electron transport
